palatine bone hypoplasia
Mus musculus, Mouse Genome Informatics, Mammalian Phenotype annotations of single-gene genotypes

decrease in the number of normal cells in normal arrangement in the palatine bone, typically resulting in decreased size

Identifier: MP:0004475
Synonyms: hypoplastic palatine bone
Parent terms: is a abnormal palatine bone morphology; is a palate bone hypoplasia; is a facial bone hypoplasia

Genes whose perturbation gives this phenotype (4):
- Ece1 (endothelin converting enzyme 1): Ece1<tm1Reh>/Ece1<tm1Reh> PMID:9449665
- Vax1 (ventral anterior homeobox 1): Vax1<tm1Pgr>/Vax1<tm1Pgr> PMID:28771384
- Gsc (goosecoid homeobox): Gsc<tm1Pgr>/Gsc<tm1Pgr> PMID:7555718
- Tcof1 (treacle ribosome biogenesis factor 1): Tcof1<tm1Mjd>/Tcof1<+> PMID:16938878
